prostaglandin F receptor activity
Bos taurus, Gene Ontology annotations

Combining with prostaglandin F (PGF (2-alpha)) to initiate a change in cell activity.

Identifier: GO:0004958
Synonyms: PGF(2-alpha) receptor activity
Parent terms: is a prostaglandin receptor activity
Aspect: molecular function
Evidence codes: IBA biological aspect of ancestor; IEA electronic annotation

Genes annotated directly (2):
- PTGFR (prostaglandin F receptor): enables, IEA; IBA
- PTGDR2 (prostaglandin D2 receptor 2): enables, IEA
